Congenital Dysplasia Of The Hip
Homo sapiens, Harmonizome dataset DisGeNET Gene-Disease Associations

Link: https://www.disgenet.org/browser/0/1/0/C4551649
Set type: disease
Association: gene-disease associations curated from genetic association studies
Measurement: genetic association by data aggregation from genome-wide association and other genetic association studies

Genes (143):
OFD1, SETD2, SYT2, SCIN, FBN1, ROM1, PPP2R5D, CALCA, VAMP1, RECQL4, MMP9, UQCC1, MAPK8, DNAJC21, CHDH, VDR, SLC5A7, DHODH, PUF60, KMT2D, CHAT, F2, AAGAB, SLC18A3, IGFBP5,
CD68, CX3CR1, AKR1C1, SIX1, WIF1, TENM3, IL6, OBSL1, PYCR1, AP4M1, DICER1, PAFAH1B1, IFNA1, ATP2B4, DKK1, USP9X, SEMA4D, HOXD9, IGF1, WDR73, MMP2, HACD1, POLR1A, HSPA8, KDM6A,
TIMP2, ERCC8, IARS2, NSD1, EYA1, SPP1, HSPA9, ASPN, MKKS, WNT7A, DRD4, YWHAE, IGF1R, HSPG2, TBCD, COL2A1, FLNA, DISP1, BMP2K, AGRN, TPM2, MYO18B, GSC, F5, MAP3K20,
AP3B1, KIF22, ACTA1, FOXC1, CSH1, EDNRB, FHL1, KAT6B, ATP6V1E1, SNAP25, NGLY1, S100A12, TGFB1, SCN1A, AP4B1, SLC6A3, GPC3, SLC25A1, TACR1, AP4S1, MMP13, TAC1, UFSP2, COL3A1, PORCN,
IFNA13, TBX15, CUL7, MYL2, MAP3K7, ATP6V0A2, BICD2, AP4E1, VIM, PAPPA2, APC2, ACAN, CHRM3, PIEZO2, COL13A1, VPS33A, PPP1R2C, HOXB9, DEAF1, SNRPB, MYO9A, TBX4, ZNF469, ACTB, TPM3,
CCN6, THRA, LONP1, GUSB, UBE3B, ATP6V1A, CSH2, SELENON, GEMIN4, RYR1, ACR, ALDH18A1, GH1, CCDC8, GDF5, GPC4, ITGA7, COL1A1
